Malignant neoplasm of esophagus
Homo sapiens, DisGeNET, all sources

UMLS: C0546837
Class: Neoplastic Process

Score 0.3 or more (78):
TP53 WWOX EGFR TGFBR2 ADH1B ALDH2 DCC RNF6 LZTS1 CCND1 BCL2 CDKN2A ERBB2 PTGS2 MIR21 MET MIR145 ABCB1 XIAP RUNX3 LGALS3 MMP14 PRDX1 KDR PRDX2
MIR200C ACTB BAX SOD2 XRCC3 ABL1 ALOX15 CASP8 CDH13 GAPDH GNG7 SFN CXCL2 SERPINB3 TPM1 NR1I2 WIF1 MLH3 MARCHF8 MIR98 ZNF667-AS1 ADH7 AQP3 BCL2A1 CCNH
CRYAB CSF3 CYP19A1 CYP26A1 ENO1 GRIK2 MAP3K3 MT1G NOS2 NOS3 PHB1 PTGS1 SNAI2 SST TGM2 TPM4 TUFM UCHL1 TNFRSF10A AKAP13 FBXO4 BBC3 GHRL RPRM SMYD2
TRMT11 MACIR SLC30A7

Score 0.1 to 0.3 (52):
PLCE1 RUNX1 HSPH1 AKT1 CALCR CALR CEACAM5 CHRM2 CRP CSNK1A1 CTNNB1 CYP1A1 CYP2E1 ERCC1 GSTM1 GSTP1 GSTT1 IL6 ITPR2 KCNQ2 MGMT MTHFR PDE4D PIK3CA PIK3CB
PIK3CD PIK3CG MAPK1 PTEN SLC6A8 STAT3 SYK TNF VEGFA BRAP PLOD3 TRAFD1 SMUG1 CD274 SLC22A17 FBXW11P1 SEMA5B SLC2A9 NOC3L RHBDF2 ACAD10 SPINK7 NANP HECTD4 FCRL6
HSP90AA6P H3P10

Score below 0.1, mostly text-mined (1156):
NQO1, MDM2, MIR203A, EGF, EPHX1, HIF1A, MT-CO2, TGFB1, AKR1A1, APC, EPHB2, GLI1, IGF2, MMP2, TERT, TP73, VEGFC, XRCC1, CXCR4, HPGDS, PRM3, MIR375, NAT2, CDKN1A, EZH2,
FHIT, IGF1, IL10, MMP7, MYC, OGG1, PCNA, PPARG, RAD51, SLC12A9, ECRG4, UCA1, MTCO2P12, BMI1, BSG, CCK, DNMT1, DPYD, EGR1, FGF2, IGFBP3, KRAS, EPCAM, RARB, YAP1,
HPSE, RASSF1, ARHGAP24, TMPRSS11A, MIR143, MIR34A, ADH1C, ALB, FAS, AR, AVP, BRCA2, CDH1, CDK2, CDK4, E2F1, ERCC2, IL1B, CXCL8, IL18, KRT16, MMP9, MUC1, PDK1, PDPK1,
S100A4, SKIL, SOX2, AURKA, STK11, TLR4, TWIST1, TP63, CKAP4, PDCD4, BAGE4, SLCO6A1, GSTK1, MALAT1, MIR10B, MIR214, MIR93, HOTAIR, COMMD3-BMI1, ALDH1A1, ANXA1, FASLG, ATM, BUB1B, CASP3,
CDKN2B, MAPK14, CST3, CTAG1B, CYP2A6, CYP2C19, CTTN, GNAS, GRB7, HMGB1, FOXA1, IFNG, IGF1R, IL1RN, IDO1, IRF2, LOXL2, SMAD4, ABCC1, MSH3, MUC4, PLCL1, PLK1, MAPK3, PROX1,
SOX4, SPP1, TERC, BHLHE40, TNFSF10, MTA1, ABCG2, SBNO2, DKK1, SNHG1, LATS2, DELEC1, FOXP3, SBNO1, SOX17, AFAP1-AS1, ORAI1, ATAD1, SLC52A3, CTAG1A, LINC01194, MIR139, MIR141, MIR144, MIR148A,
MIR155, MIR193B, FALEC, CASC9, ALK, ANGPT1, ANXA2, BAG1, BRCA1, CASP10, RUNX2, CCNB1, CD34, CD38, CDC25B, CDC34, CDK6, CDKN1B, CDKN3, CEACAM3, CEACAM7, CRK, CRYZ, CYP3A5, GADD45A,
DDIT3, DNMT3B, EPHA2, EIF4E, EIF4EBP1, ENG, ERBB4, EYA4, EVPL, F2RL1, FGF3, FGF4, FGF13, FOXM1, FOS, FOSB, GJA1, GJB2, GML, CXCL1, GSN, GSTM2, GSTM3, H2AX, HDAC1,
HGF, UBE2K, HLA-A, HMOX1, HRAS, HSPB1, HSPB2, HSP90AA1, IFNA1, IFNA13, IL1A, IL2, IL5, CXCR2, IL12B, IL17A, CXCL10, JAK2, JUN, JUNB, JUND, CD82, MAD2L1, MAGEA3, MAL,
MLH1, MMP13, MSH2, MXI1, NQO2, NOTCH1, NRDC, ODC1, PEBP1, PDCD1, PIN1, PKM, POLB, POLR2E, POU5F1, PRKAA1, PRKAA2, PRKAB1, PRKCA, PRKCI, LGMN, PSG2, PSMB8, PTK7, PVT1,
RARA, RBBP6, RNF2, ABCE1, RPE65, RPS6KB1, SATB1, SERPINB4, CXCL12, SKP2, SOX9, SRC, SULT1A1, TGM3, TNFAIP3, TP53BP1, TRAF6, TTK, TYMS, UNG, UVRAG, VDR, EZR, WNT1, XK,
XRCC4, USP7, AIMP2, TUSC3, AXIN2, TNFRSF10B, CCN4, PROM1, KAT2B, HSPB3, KLF4, GRAP2, CLOCK, IST1, ZEB2, FARP2, CHAF1A, PSMD14, AKAP8, TUBB3, NDRG1, AHSA1, CELF1, RAB40B, RIPK3,
CHEK2, PUF60, NLRP1, TBC1D9, SIRT1, PADI4, RNF19A, POLDIP2, UBE2S, POLR1H, CTAG2, CRNN, GEMIN4, SPA17, IL17D, UGT1A1, FEV, LY6K, ZNF654, FBXW7, LAPTM4B, MEG3, FERMT1, TENM3, MYDGF,
DIABLO, GFOD3P, INTS2, ANKRD36B, GAS5, BHLHE41, LIN28A, ZC3H12A, PDCD1LG2, CLPTM1L, CCDC54, HAVCR2, NKD2, MTDH, FOXQ1, IL23R, PAQR3, DACT2, IL27, SLC39A5, MIRLET7C, MIR100, MIR107, MIR140, MIR146A,
MIR183, MIR199A1, MIR199A2, MIR204, MIR27A, MIR29C, MIR301A, MIR377, MIR451A, MIR483, POU5F1P3, POU5F1P4, SNORD116@, MIR576, HULC, CD24, ADAMTS9-AS2, CCAT2, NAT1, ABCA4, ABO, ACACA, ACTA2, ADAR, ADH4,
PARP1, CRISP1, AGER, AKT2, ALCAM, ALOX5, ALOX15B, AMPD1, ANXA7, APEX1, BIRC5, AQP4, ARG1, BMAL1, ARSA, ZFHX3, RERE, ATP6V0C, AXL, BCL2L1, BNIP3, BRAF, BTK, CA2, SLC25A20,
CASP1, CAV1, CAV2, CCNG2, CD3E, CD80, CD59, CD63, CDC20, CDC25A, CDC42, CDH3, CDKN1C, CDX2, CEBPB, CFTR, CHI3L2, CHRNA3, CKS1B, CCR5, LTB4R, ABCC2, CNR1, CNTN1, COL6A3,
COL11A2, CP, CLDN4, CREB1, CRMP1, CSF2, CSNK1E, CSTA, CTBP2, CCN2, CTNNA2, CTSB, CTSL, CXADR, CYLD, CYP1B1, CYP2C9, CYP24A1, DAB2, DACH1, DAG1, DAP, DAPK1, DCN, ACE,
DDX5, DHCR24, DMBT1, SARDH, DPP4, ATN1, DSC2, DSG3, ELANE, ELK1, EMP1, EMP3, EPHA3, ERBB3, ERCC3, ERCC4, ERCC5, ETS1, ETV1, F2R, F3, FABP3, FAP, FASN, FEN1,
FGF7, FGF12, FGFR1, FGFR4, FOXC1, FOXC2, FOXO1, FLNB, FLT1, FN1, MTOR, FZD2, G6PD, XRCC6, GABPA, GAS6, GLI2, GNA12, GPR39, GRN, NR3C1, GRP, GSK3B, GSR, HDGF,
HLA-DOA, HLA-DQA1, HLA-DRB1, HLA-G, FOXA2, FOXA3, HOXA1, HOXA9, HOXA13, HOXC8, HOXD13, HP, HPGD, HPRT1, HSPA4, HSPG2, ICAM1, ICAM2, ICAM3, IFNB1, IFNGR1, IGFBP1, CCN1, IL3, IL7R,
IL9, IL11, IL12A, IL12RB1, IL13, IL15, IL15RA, PDX1, ITGA6, IRF1, IVL, JAK1, KRT1, KRT7, KRT10, KRT19, RPSA, STMN1, LCN2, LGALS9, LIF, LLGL2, LLGL1, LMX1B, LOX,
LRP1, TM4SF1, MXD1, SMAD2, SMAD5, SMAD7, MAGOH, MAX, MCC, MCM5, MCM7, MDK, MDM4, MFGE8, MKI67, MAP3K11, MMP1, MMP10, MPO, MRC1, MSI1, MST1, MT1E, MT2A, MT3,
MT-CYB, MTHFD1, MT-ND4, MT-ND5, MTTP, MTR, TRIM37, MYD88, GADD45B, NF2, NFE2L2, NGF, NHS, NME1, PNP, NPAS2, SLC67A1, PAH, SERPINE1, PAWR, PAX2, PBX1, PCYT1A, PDE4A, PDGFRA,
PDGFRB, PDHA1, PECAM1, CDK14, PGD, PGF, PGK1, PIM1, PLA2G2A, PLAU, PLG, PLXNB1, PRRX1, PON3, POR, POU2F1, POU5F1B, PPL, PRKCB, MAPK8, MAP2K1, MAP2K3, MAP2K6, MAP2K7, EIF2AK2,
HTRA1, KLK10, PSMB9, PSMD4, PTBP1, PTCH1, PTK2, PTPN6, PTPRA, PXN, RAC1, RAC3, RAD9A, RAD23B, RAF1, RAP1A, RARRES2, RB1, RBL2, RBM3, RBM4, RBP2, REG1A, RELA, RELB,
RFC1, TRIM27, RIT1, RMRP, RPA1, RPL15, RPL17, RPL34, RPN2, RRAD, S100A9, SAFB, SALL2, SAI1, TSPAN31, SAT1, CCL1, CCL2, CCL11, CCL15, CCL18, CCL20, CXCL11, SEL1L, SELENOP,
SET, SHMT2, SIX1, SIX3, SLC1A5, SLC3A2, SLC11A1, SLC22A1, SLC22A2, SMARCA2, HLTF, SMARCA4, SIGLEC1, SNAI1, SNCA, SNCG, FSCN1, SOAT1, SOX15, SPRR3, SSR1, SSX2, STAT1, STC1, SYT1,
ADAM17, TAGLN, TAP1, TCF4, TCF7L2, ZEB1, TCF21, TRBV20OR9-2, TDO2, TERF1, TGFA, TGFBI, TGFBR1, THRB, THY1, TIMP1, TIMP2, TIMP3, TLE2, TSPAN7, TM7SF2, TMPO, TMSB4X, TOP1, TPM2,
TRH, TRPC6, TSC1, UBE2D3, UBE2E2, UCP1, SLC35A2, UGT1A, UGT2B4, UMOD, UMPS, USP4, NR1H2, VHL, VIM, BEST1, VRK1, WNT10B, WRN, XIST, XPC, XPO1, XRCC5, YES1, YES1P1,
PCGF2, ZBTB17, ZNF208, PRDM2, IL1R2, MANF, ST8SIA4, TFPI2, ADAM12, HMGA2, SLC7A5, MIA, NRIP1, TAM, AXIN1, BAP1, FZD7, LTBP4, RECK, CUL4A, CUL2, PPM1D, STC2, USO1, AKR1C3,
VAMP8, ABCC3, URI1, RIPK1, TNFRSF14, TNFRSF6B, TNFRSF11A, SCEL, BANF1, NRP1, CCN5, HDAC3, PER2, SPHK1, BCL10, LIMD1, F2RL3, MAP3K14, GPRC5A, PIAS2, CCNE2, DCLK1, NOLC1, PTTG1, IL32,
NOG, UBE2L6, MAPKAPK2, TCEAL1, MAP4K4, MAGED1, CHD1L, AKAP12, ISG15, MDC1, PCLAF, RASSF2, EIF4A3, MTSS1, BMS1, MAML1, SPATA2, DLEC1, MVP, RBX1, HDAC6, PDCD6, FRAT1, PARP2, DNAJB6,
ABCB6, DNM1L, TSPAN1, TRAP1, ARFRP1, G3BP1, GDF11, TRIB1, MSLN, NET1, BCAS2, APC2, PAK4, TNIP1, RACK1, RAPGEF3, NXF1, ARL6IP5, MRPL28, TXNIP, PDPN, POSTN, JTB, GADD45G, FASTK,
SUB1, BTG3, MLLT11, FERMT2, KCNQ1OT1, SPINK5, IL24, CNMD, CD160, HHLA2, FSTL1, OIP5, RRAS2, ZHX2, MMRN1, RAB3GAP1, TPX2, KDM1A, SMG1, PEG10, MPRIP, KCNH4, SLC44A1, SF3B1, ANGPTL2,
SRRM2, ACAP2, SEC14L2, PLA2G15, SLC39A6, PRDX5, MTHFD1L, ZBTB20, RGS22, PHGDH, NKX2-8, PABPC1, LAMP3, B3GAT1, AGO2, IL37, RBMS3, TNRC6A, SGSM3, NXT1, HOOK2, SERTAD1, PSAT1, STOML2, ZFTRAF1,
F11R, LINC00328, LEF1, ACP6, IGF2-AS, NT5C3A, GOLM1, DACT1, CHST15, ZMYND10, UBR5, LIMA1, SIRT6, TLR9, NANS, RETREG1, KRT20, CRCT1, DLL4, UGT1A8, FBXL19, MARCHF5, OTUD4, XAF1, FBLIM1,
TRIM44, RNF111, SYTL2, TUG1, SLC52A1, ANO1, NAT10, QRSL1, CHDH, TMEM176A, ZNF331, SAGE1, SOX6, OTUB1, MFN1, CHFR, PBK, ACSS2, ERBIN, STK31, LRRC8A, AKIP1, BDH2, PNO1, C1GALT1,
ADAMTS9, ACKR3, AKR1B10, CYSLTR2, SLC44A2, DANCR, S100A14, NDRG2, TENM2, MIB1, KLHL1, USP28, NHSL3, SUGP1, AFAP1, ZNF667, GOLPH3, VSIR, HHIP, GORASP1, CDCP1, MARCKSL1, RSRC2, WNK1, TRPM8,
FSD1, MMEL1, FAT4, NEIL1, VTCN1, FBXO31, NANOG, WLS, GRHL2, NAA25, WNT10A, MAGED4B, NECTIN4, MAP1LC3B, SHARPIN, SESN2, CRISPLD2, USP26, FSD1L, SARNP, COG8, MAK16, ACCS, RIOX2, SNHG7,
BAGE3, TSLP, TSPAN18, WDR20, SCGB3A1, NAF1, PRRT2, FBXO32, DCD, KLF17, OSR1, KCNH8, CKS1BP7, CTCFL, LINC00261, OR2AG1, TMED6, DACT3, PDIK1L, LRATD2, MAGEB6, RNF168, ADAMTS16, JMJD1C, FOXK1,
MMS22L, CT47A11, IS1, ZFP82, RPL34-DT, FFAR4, ABCB5, VSIG1, SOX2-OT, PWAR4, NCR3LG1, LINC-PINT, LIN28B, CSAG3, LIAT1, VLDLR-AS1, POTEG, MIRLET7G, MIR122, MIR126, MIR127, MIR129-2, MIR150, MIR152, MIR16-2,
MIR18A, MIR186, MIR187, MIR192, MIR193A, MIR196A2, MIR197, MIR198, MIR20A, MIR200A, MIR205, MIR206, MIR210, MIR212, MIR219A1, MIR221, MIR224, MIR24-1, MIR25, MIR296, MIR302A, MIR30B, MIR30E, MIR31, MIR34B,
MIR96, MIR17HG, MIR302B, MIR326, MIR328, MIR335, MIR338, MIR339, MIR340, MIR372, MIR373, MIR374A, MIR361, MIR382, MIR423, BDNF-AS, DUXAP8, DUXAP10, MIR363, MIR20B, MIR433, MIR491, MIR146B, MIR202, MIR494,
MIR498, MIR499A, MIR502, MIR503, MIR506, MIR486-1, MIR487A, RASSF10, CT47A7, MIR539, MIR542, SNORA2C, MIR556, MIR574, MIR593, MIR601, MIR625, MIR655, SSX2B, CT47A10, CT47A9, CT47A8, CT47A6, CT47A5, CT47A4,
CT47A3, CT47A2, CT47A1, MAGED4, NBAT1, TDRG1, MIR873, MIR543, GAEC1, SYCE1L, MIR1275, MIR1294, MIR1291, LINC00184, PANTR1, LINC01234, DDX11-AS1, CCAT1, CT47A12, RPL17-C18orf32, MIR550A3, DNM3OS, PCAT1, LINC01014, LINC-ROR,
LINC01617, SEMA3B-AS1, CSAG2, CERNA3, TPM1-AS, H3P9
